Organism: Homo sapiens
Source: Harmonizome dataset HMDB Metabolites of Enzymes
Set type: metabolite
Association: protein-metabolite associations by manual literature curation
Measurement: association by literature curation

Genes (108):
STAC3 MYO9B MOGAT2 UNC13C DGKD KSR2 KSR1 PRKCI CDIPT CDS1 UNC13A ARHGAP45 VAV3 MOGAT1 RASGRP2 PNPLA2 PRKCQ PLCH1 DGKB SGMS1 MOGAT3 CEL PLCB1 PRKD3 DGKH
PRKCD PLCG2 DGKI DGAT2 PLCB4 BRAF SLC27A1 ARHGEF2 CDC42BPA PLCD4 AWAT2 PNPLA4 LIPF GAL3ST1 DGKA PITPNM1 DGKG DAGLA GMIP PNLIPRP2 CHPT1 DEF8 PRKD2 DGAT1 AKAP13
LIPG LIPE PLPP1 PNLIPRP3 PRKCA CDS2 PRKCB PRKD1 DAGLB AGK CDC42BPG PCYT1A PGS1 AWAT1 CDC42BPB RAF1 PLCD1 SGMS2 DGKE PNLIP TRPC7 PLCZ1 TRPC6 RASGRP1 PRKCH
DGKQ PLCG1 PLEKHM1 ROCK1 PLCB3 RASGRP4 ARHGAP29 PLPP3 PLCE1 PLEKHM3 ROCK2 TNS2 TRPC3 PRKCZ ARAF UNC13B RAPGEF2 DGAT2L6 PRKCE PRKCG PLCB2 ARHGEF28 PLPP2 VAV2 DGKK
RASSF1 PLCD3 PNPLA3 CIT PLCH2 LPL LIPC PNLIPRP1

Set: DG(15:0/0:0/14:1n5)
Link: http://www.hmdb.ca/metabolites/HMDB55987
